ELF3 (E74 like ETS transcription factor 3)
Homo sapiens, DoRothEA

Confidence scale: A (highest, curated) to E (lowest, predicted from motifs or co-expression)

Confidence C, positive mode of regulation (53):
SLC37A1, ARSG, PLEKHG3, RNF43, PTPRE, GMDS, ST14, TNIP1, DOCK4, GRHL2, ARHGAP32, F2RL1, PLD1, CFTR, RBM47, HK2, TACC2, SLC39A11, SPRED2, ADGRV1, ALCAM, PLA2G4A, RUNX1, ADGRF1, SEPTIN9,
HABP2, CTNNBIP1, LPP, FAT1, SLX4IP, MYEOV, NEDD4L, ATP2A2, SLC44A3, KRT8, ARHGAP42, MEIS1, RABGAP1L, SPRR2A, CYP24A1, PTK2B, MAL2, BARX2, NFIA, ARHGAP12, SH3TC2, WWC1, CDCP1, TSPAN15, ITGB6,
SEMA4B, MCC, PLA2G6
